Organism: Danio rerio
Source: FishEnrichr library GO Biological Process GeneRIF
Set type: genes linked to the term through PubMed papers that mention both

Genes (11):
isl1a spry4 sox6 egr2b myd88 sox10 foxd3 hdac1 tfap2a prdm1a mir122

Set: positive regulation of transcription regulatory region DNA binding (GO:2000679)
